Organism: Saccharomyces cerevisiae S288C
Source: Saccharomyces Genome Database phenotype annotations

Genes whose perturbation gives this phenotype (6):
- PEX3 (Pex3p): unspecified, classical genetics, at least 40% of mother cells have far fewer peroxisomes than are present in buds PMID:19948495; reduction of function, classical genetics, severe defects in peroxisome partitioning; peroxisomes were unevenly distributed in the phosphorylat PMID:42054201; reduction of function, classical genetics, severe defects in peroxisome partitioning when the cytosol-exposed membrane loop is deleted; peroxis PMID:42054201
- UBP15 (ubiquitin-specific protease UBP15): null, classical genetics, peroxisomes are clustered rather than being separated and distributed within the cell PMID:21665945
- INP2 (Inp2p): null, classical genetics PMID:16678774; null, classical genetics, severe defect in peroxisome inheritance; buds are devoid of peroxisomes in most budding cells PMID:37509134; reduction of function, classical genetics, defect in peroxisome inheritance; buds are devoid of peroxisomes in most budding cells PMID:37509134
- KIN4 (putative serine/threonine protein kinase KIN4): null, classical genetics, considerable defect in peroxisome inheritance, especially in small-budded cells PMID:37509134
- ATG36 (Atg36p): null, classical genetics, peroxisomal number increased under most growth conditions, and most evident after a shift from oleat PMID:22643220
- RPN11 (proteasome regulatory particle lid subunit RPN11): conditional, classical genetics, oleate carbon source | permissive temperature (26°C), increased average number of peroxisomes PMID:19773362

Phenotype: peroxisomal distribution: abnormal
The localization and placement of peroxisomes within a cell or between separating cells.
